# DMRTC2 (DMRT like family C2)

Organism: Homo sapiens
Source: ChEA3 tissue library, retina
Content: genes co-expressed with the factor in samples of this tissue

Co-expressed genes (300):
KCNJ1, RP11-182E14.1, FRG2DP, RP11-719L21.1, RP11-928F19.3, RP3-357I16.1, ELOCP15, ELOCP35, ELOCP8, LLNLF-191E4.2, RP11-17E15.1, RP11-740C1.2, MUCL1, GS1-590J6.2, ZYXP1, GAPDHP17, HCG19P, WASF5P, AC006548.26, COX6B1P7, IGHVII-53-1, IGHVIII-67-4, PRAMEF29P, RP11-556I14.3, RP1-269O5.3,
KRTAP13-2, AC006335.10, IGHV3-79, TOMM22P3, KRTAP23-1, CDY17P, IGHV1-17, IGHV3-52, IGHVIII-11-1, IGKV2-36, IGLV3-31, RP11-473E1.1, RP11-493E3.2, RP11-69H14.9, RP5-905H7.6, AC008746.9, RP11-12D5.3, RP11-960H2.2, PRAMEF10, RP11-93B21.1, KIR2DL2, IGHV3-76, RP4-799G3.2, CDY19P, RP11-419M24.2,
ELL2P4, CTD-2060F24.1, CDY12P, CDY13P, OR7A11P, OR10D5P, ERICH4, RP11-564H18.1, OR4A50P, OR10C1, RP11-137P24.5, IGHV3-38, OR5M6P, AC005255.6, OR1M1, IGKV2-19, OTX2P1, RP11-434D2.8, YRDCP3, CTD-3187F8.15, OR2AP1, IL25, BTF3L4P4, MTND5P17, TAS2R62P,
RP3-468B3.4, OR4A17P, OR4X2, OR7E8P, RP11-428G5.4, EEF1DP6, RBMY1F, RP11-593F5.1, AC073465.2, DEFB106A, AC004866.3, KRTAP20-3, AK6P2, RP11-397D21.1, RP11-158D2.1, CTD-2343P13.1, RP11-6B19.3, OR11H5P, RP11-285M22.2, ACE3P, OR4K16P, IGLV3-17, PABPC1P9, OR10R2, USP17L23,
UBE2Q2P8, CTD-3020H12.3, OR1S1, OR51L1, RP11-646E18.3, OR2J2, RP11-529I21.2, PANX3, LINC02914, RPL23P10, PRAMEF8, FAM166AP7, AGGF1P9, ABC7-481722F1.1, MAGEB16, RP11-415D17.1, MAGEA1, RP11-51L5.1, MTCO3P20, OR2V1, CTD-2008O4.1, RP11-93H10.1, PRM1, RPL29P2, RP11-506B6.5,
OR5AP2, RBPJP7, MTHFD2P4, OR4K12P, KRTAP16-1, MTCO2P6, CTA-369K23.1, OR5W1P, SPATA31E3P, OR56A7P, OR11I1P, ATP5MC1P7, OR5AP1P, MRPS33P3, CYP4F9P, OR2N1P, RP11-632K21.3, RP11-1K3.1, CHIAP1, OR14I1, KRT73, OR5AK2, OR52K2, MRPL57P6, RP11-796L2.1,
REG1CP, KRT77, IL36RN, RP5-1059H15.1, CST11, BCLAF1P1, RP11-332P22.2, SCGB1D4, GRXCR2, IGHV3OR16-16, CTD-2355J17.2, OR11M1P, MTNR1B, SPATA31F1, OR51A8P, RCBTB2P1, AF238380.8, SULT6B1, DPPA3P2, IGLV3-16, KRT2, AC019206.1, PRAMEF15, RP11-589F4.2, FADS2B,
TRAV12-2, RP11-173M1.3, RP11-96K14.1, OR56A4, RP11-638L3.2, DSPP, OIT3, OR5M5P, AC013403.13, RP11-93O17.1, OR2H1, OR7A15P, OR4C46, VN2R9P, IGHV3-36, SSR1P1, PRB3, PRR13P4, MTCO3P19, AWAT2, RP13-177J6.4, AC005539.2, OR13K1P, RP11-587P21.1, SLC17A2,
OR5D15P, UQCRHP1, NIPA2P2, C9, AQP8, SCGB1D1, CYP4F2, RPP40P2, PSMC1P6, OR5B21, TP53TG3, VN1R68P, KRT75, TAF9P1, TAF9P2, PHKBP2, CDY22P, PUDPP3, RP11-196D18.2, RP11-244B22.7, RP11-414H17.2, RP11-576N17.6, CH17-223I5.1, IGLC6, KRT18P53,
KRTAP9-10P, RP11-167H9.1, RP11-1O2.2, RP11-481K16.2, TGIF2LY, RP11-217F16.1, OR7A3P, PRAMEF31P, TOMM22P6, OR2T11, REG3A, RPTN, TRAV8-1, CTD-2267G17.2, PRAMEF14, RP11-294C11.11, DDX53, SLC25A20P1, PIGPP3, CRP, OR11L1, RP11-294C11.9, CDCA4P3, RP4-800O15.3, AC245015.1,
CAPNS1P1, RP1-127L4.10, CTD-2616J11.15, LARP1BP3, GLYCAM1, RP11-388G3.1, OR7E97P, C22orf42, RP11-536C10.20, C10orf71, RBMY1A1, RP11-321E2.5, IGHV3-29, RP11-492C2.1, RFPL3, SIGLEC20P, RP11-1006G14.5, OR2H5P, KCNA10, EDDM3B, PA2G4P3, MTCYBP15, OR5BD1P, RP11-353J17.3, OR5F1,
RP11-287J9.1, RP11-272P10.3, RP11-296L22.7, NDUFS5P4, RP11-44I10.5, PAXBP1P1, AC009491.2, APOC4, CTB-10G5.1, SAXO1, TXNL1P1, TUBB8P6, LACRT, ELF5, SETP12, GNPATP, MAGEB6B, POTEG, OR8A2P, FRG2HP, RETNLB, OR10A5, OR6S1, OR2U1P, CYP2A7
